PMC6570482-elife-46339-supp2.xlsx-c Up In dICP0 ICP4 negative-Gene Name
Homo sapiens, Enrichr library Rummagene signatures

Study: PMC6570482
Set type: gene sets mined from supplementary tables of open-access papers
Resource: https://rummagene.com/

Labelled up (53):
HAS2 ZNF583 RGS18 PITX2 NAMPT NR1D1 TMEM150B NKAIN1 OAS1 STAMBPL1 CYP7B1 P3H2 TNFSF15 PPP1R10 APOL1 PTX3 GSAP CXCL5 FGF2 CXCL6 PRDM13 OASL ACKR4 RARA B3GAT1
MAP7 PLAU RSPO3 SOD2 GUCY1A1 OAS2 MX1 CXCL2 IFIT3 TIGD5 CCDC71L RHOH APOL4 HPS6 CXCL1 APOL2 RXFP2 APOL3 SLC39A8 CSF3 SLC16A6 INSL3 MX2 FAM89A CXCL3
INKA1 RSAD2 LRRN3
